HCFC1R1 (Homo sapiens): relations recorded in MSigDB transcription factor motif sets

HCFC1R1 has its expression controlled by EGR1; EGR2; EGR3; GTF2A1; GTF2A2; HNF1A; JUN; MAZ; MEF2A; PAX4; PBX1; SP1.